GO term: Elg1 RFC-like complex
Species: Saccharomyces cerevisiae S288C
Database: Gene Ontology annotations
Description: A pentameric replication factor C (RLC) complex, which unloads the DNA polymerase processivity factor proliferating cell nuclear antigen (PCNA) from chromatin and has roles in telomere length regulation and other aspects of genome stability. In Saccharomyces the subunits are known as Elg1p, Rfc2p, Rfc3p, Rfc4p, and Rfc5p.
Identifier: GO:0031391
Synonyms: Elg1-RFC; Elg1-RLC; RFC (Elg1)
Parent terms: is a catalytic complex; part of chromosome
Aspect: cellular component
Evidence codes: IBA biological aspect of ancestor; IEA electronic annotation; IPI physical interaction

Genes annotated directly (5):
- RFC5 (replication factor C subunit 5): part of, IPI with ELG1 PMID:12909721; IPI with ELG1 PMID:12912927; IPI PMID:38427736; IBA; 1 more
- RFC3 (replication factor C subunit 3): part of, IPI with ELG1 PMID:12912927; IPI PMID:38427736; IBA; IEA
- RFC4 (replication factor C subunit 4): part of, IPI with ELG1 PMID:12909721; IPI with ELG1 PMID:12912927; IPI PMID:38427736; IBA; 1 more
- ELG1 (Elg1p): part of, IPI with RFC4 PMID:12909721; IPI PMID:38427736
- RFC2 (replication factor C subunit 2): part of, IPI with ELG1 PMID:12912927; IPI PMID:38427736; IEA
